Organism: Caenorhabditis elegans
Source: TF2DNA, genes with a predicted binding site upstream (part 5 of 5)

Predicted targets, continued:
nhr-129, C07E3.4, ugt-14, ska-3, ints-4, T15B7.15, chil-13, Y38H6C.20, hmbx-1, mig-13, nstp-1, nhr-102, F52E10.2, col-185, K08C9.9, pro-1, ttm-2, M01G12.6, ndub-5, cpar-1, K05D4.9, amdh-1, F41D3.9, igdb-1, sulp-2,
K07F5.16, kin-15, nkb-2, C34C12.2, cpna-1, mtp-18, F29B9.11, cct-4, Y71G12B.28, npl-4.2, Y57A10A.4, col-68, C44B9.2, srw-90, dod-17, epc-1, F59E11.2, T01B10.5, C35C5.10, sprp-4, col-145, B0416.7, mlt-4, Y48A6C.6, C37C3.2,
eak-6, C08F8.15, gur-3, K03B4.1, T09A5.14, hot-3, F35E8.10, egl-17, sto-3, F19C7.6, F10A3.4, M01G12.9, K09C6.10, C02B10.4, C25F6.1, F32A5.4, Y52B11A.3, ikke-1, ZC250.5, med-1, gtnt-27, K08B5.2, wdr-12, chtb-1, madf-2,
R13A5.15, spgt-1, F25B3.4, clc-8, dhs-12, srw-88, H12I13.2, hlh-3, bath-38, col-125, mrpl-34, gtnt-20, hpo-31, Y53F4B.27, ZK652.8, F54F2.6, W09G12.8, B0034.4, srsx-25, fbxa-104, T25D3.3, fkh-4, nhr-290, R10H1.1, gtap-2,
smex-2, kbp-4, T02E1.8, Y15E3A.4, ttr-35, F42G4.6, Y39A1A.16, eri-12, C42C1.6, phat-4, ogdh-1, num-1, math-10, oig-3, math-30, C04E6.5, tyr-1, pxd-1, C38C5.1, F14F8.9, F14F7.5, T13C5.7, Y57G11C.1144, clx-1, K10H10.9,
F55E10.2, rskd-1, dnj-16, R12G8.1, K12C11.6, dis-3, grld-1, K09C4.6, nspa-7, clec-213, C39F7.1, F44F4.10, mps-2, odc-1, R11A5.3, dnsn-1, cyp-33E2, ath-1, fbxb-98, pkhm-2, ZK1290.5, bus-6, C25D7.16, R10E4.6, ccb-1,
dyf-2, T01B4.3, srlf-34, gst-32, rhr-2, T28F2.1, Y59E9AR.1, C41G7.7, F57A8.10, R06C1.4, prp-21, wdr-46, brd-1, F27B3.8, egl-13, C14C10.2, fbxa-76, F16C3.3, zipt-11, C50E3.11, set-2, clec-137, rbc-2, Y47G6A.9, srx-50,
Y9C12A.1, srn-1, K07F5.12, str-20, lab-1, C54F6.6, nhr-68, sec-8, cyp-34A5, F10D11.4, chil-6, kin-20, twk-47, C06A5.12, F25B5.5, nhr-60, irld-55, D1014.2, B0511.6, cdr-3, F55G11.6, sro-1, srt-55, Y64G10A.7, C02B8.6,
C48E7.7, mod-5, VY35H6BL.1, gro-1, set-12, F07E5.12, H14A12.3, C17C3.6, ZK177.3, nhr-92, R08A2.7, mig-6, F19C6.5, K02B7.3, hlh-31, met-1, ZK1127.5, fbxb-102, irld-12, twk-12, let-502, srz-99, psa-3, F37A4.4, slc-25A26,
pud-1.2, B0432.11, grl-23, cest-31, spe-11, ubxn-2, grl-5, tbce-1, dph-5, ZK909.7, fcho-1, stdh-2, lin-39, kin-5, pid-2, Y39H10B.3, C35E7.11, Y64G10A.2, nduf-11, R04A9.3, dhgd-1, Y38H6C.8, srw-17, R08C7.5, tor-1,
aakg-2, W02H5.10, C25B8.8, pll-1, inx-14, T08E11.8, nhr-202, Y62E10A.20, wrn-1, Y57G7A.5, iglr-2, W06F12.2, T11F9.22, M03C11.9, bath-26, kin-14, ZK470.14, srsx-34, F48C1.6, tgn-38, math-31, T15B7.17, btb-6, spe-21, B0244.4,
noa-1, idpp-2, nprl-3, trpp-5, otub-1, spi-4, smrd-1, aly-2, Y105C5B.8, cwn-1, ndab-1, M116.5, pigv-1, W05H7.1, C07B5.8, mdss-1, Y62H9A.14, egl-9, F08G2.7, Y73F8A.22, C06B3.7, F42H11.1, nssp-28, Y51H7C.12, mltn-2,
H04M03.12, nssp-12, edg-1, T28F2.2, T26E3.10, ztf-1, Y92H12BL.1, etc-1, tiar-1, npr-12, cyp-29A4, F46A8.5, srsx-13, sru-30, cls-3, srsx-33, W03C9.2, Y38A10A.7, cip-2A, M142.8, C38D9.13, unc-50, pod-2, R13D11.3, EEED8.12,
F26D2.10, clp-1, F58G1.8, zig-11, W07B8.3, R09E10.1, lido-17, ndub-7, srlf-32, F40G9.14, T05C1.2, srj-40, C54A12.3, alh-11, skr-10, hap-1, Y41D4B.17, F08C6.5, nhr-76, nhr-32, rpl-37.2, toca-2, mrpl-35, bgnt-1.3, F07A11.5,
fipr-13, F49C5.9, gnrr-7, vps-24, F26F4.6, T24D5.5, F13D11.3, mus-81, R05A10.8, fbf-2, actl-1, him-4, mom-5, M02B7.7, F54C1.1, R11D1.4, rom-3, srv-25, R09D1.13, C04H4.1, erh-1, R07C12.4, D1007.4, gcy-11, uba-5,
zfp-2, Y43F4B.10, F53H4.4, Y69E1A.1, C30H6.8, sftb-6, try-11, ZC239.3, srw-41, npax-1, Y46G5A.18, rpl-37.1, C24F3.2, T08D2.5, CC8.3, snr-7, fbxa-15, wbp-11, srw-58, zhp-1, srj-29, tsct-1, ZC434.8, dmsr-11, perm-4,
shc-3, W09G3.8, lpr-6, prdx-3, C47E8.1, srw-22, E02H9.3, nhr-252, gba-2, srh-51, B0310.3, nas-27, kvs-3, pinn-1, B0205.10, F09C6.10, lbp-8, mek-2, F54F7.10, mrps-30, B0035.13, Y23H5B.5, Y53G8AM.6, gln-1, dod-24,
ZC204.12, lin-2, vps-50, F15B9.8, F16G10.10, col-36, Y51H4A.16, R04A9.9, srap-1, rbm-12, K11H12.4, egl-18, C49G7.7, str-83, C25E10.12, F33H12.7, W07A12.8, C24B9.3, nhr-69, sld-2, math-14, C34D1.4, sul-1, exc-14, cyp-31A5,
mlt-10, ilkp-1, C34C6.10, hmg-3, ZK484.7, tag-293, R09F10.8, zen-4, col-152, sur-6, D1054.10, rab-8, W09C2.9, grd-1, M79.2, W01C9.1, T02D1.4, C55C3.6, F28H1.1, R08A2.1, pax-3, K04C1.3, F02E11.4, nssp-34, sql-1,
pin-2, mes-3, C10A4.6, H20E11.1, M106.8, T08B6.1, grl-11, gyg-1, T06H11.5, ZK1055.4, pinn-4, W04A8.5, ugt-39, clec-101, hsd-3, gly-19, C32E8.12, ZC132.9, nhr-31, ssp-33, nhr-107, fbxa-14, F35H12.1, efhd-1, lmd-1,
F46H5.4, srz-6, srr-9, fbxa-183, C03B8.3, C09F9.1, F27B3.5, T16G12.6, tag-266, K06C4.7, F14H3.3, W01G7.4, ugt-58, Y82E9BR.1, cdt-1, B0024.3, srw-99, K07G5.5, D2096.13, C18H7.5, C03H12.1, sdz-13, srz-29, srx-34, daf-14,
R10E4.9, ZK6.6, ZK643.5, fbxc-50, mrrf-1, T05A12.3, nhr-172, acr-19, srh-73, fbxa-182, clec-74, tric-1B.1, F20G2.5, R02C2.7, nhr-199, hsp-16.20, Y57A10A.2, nhr-198, Y4C6A.3, clec-59, F47G6.3, lin-22, ddr-2, W02D7.4, C40H1.2,
nhr-135, npr-21, srsx-12, F59F5.3, aex-5, cyp-25A5, T25B9.3, F02E8.4, F45C12.9, Y43F8B.10, Y48G8AL.7, yars-1, ift-20, grl-1, cwp-1, F38A6.5, unc-57, tax-2, fbxa-210, F42H10.6, Y111B2A.12, C33E10.6, snrp-200, scl-8, srx-67,
egc-1, F10E9.2, C45G3.4, mbd-2, C10C5.4, txt-4, acs-24, Y57G11C.14, F13A2.5, deg-1, tif-1A, rgs-9, srsx-8, ceh-17, R144.6, fbxb-36, R08C7.11, Y47H10A.3, spat-3, glb-23, thn-6, F15E6.3, ZC13.10, srh-210, R08E3.2,
srh-190, T10G3.4, F56A11.6, Y39A3CL.3, tbc-19, zipt-2.4, K08D12.3, flp-22, tbx-39, ccep-290, Y4C6B.1, unc-70, Y80D3A.8, cest-30, fog-3, F47B8.1, Y73B3A.21, mes-6, rrp-1, pho-13, F47G3.1, Y53C12A.6, tag-243, F02A9.7, Y13C8A.4,
K09F6.4, Y6G8.15, him-14, hsb-1, H28G03.3, dpy-22, T23D5.8, F44E2.7, nlp-82, srz-95, R52.6, F17E9.15, C54C6.4, lmbr-1, snrp-40.2, F26F12.4, pals-29, lgc-48, srd-69, swp-1, cutl-3, glr-5, K11H3.2, cutl-15, math-16,
Y75B8A.7, mrpl-32, ets-5, Y71H2B.2, nifk-1, R03G5.6, sss-2, saps-1, eif-2Bgamma, riok-3, F19C6.4, T23E7.2, C16C8.10, seb-3, fipr-9, exos-4.2, F11A5.9, mdmh-35, F46F11.8, asps-1, aptf-1, Y46G5A.38, Y48A6B.10, F59A7.2, Y46G5A.39,
cdh-3, pkd-2, F20A1.2, F42C5.4, K06A4.2, tsp-9, Y57G11C.43, ctr-9, pho-1, mfap-1, dnj-2, sec-10, clec-225, Y52B11A.8, ZK287.7, rnt-1, Y51A2B.8, srd-4, irld-21, srh-212, rle-1, srd-64, gtnt-4, ZC21.8, lys-7,
C53C11.1, vps-13A, moag-4, ddx-52, F46F5.13, ZK930.2, srx-66, srh-174, srz-15, tiam-1, scpr-1, grl-4, T22D1.5, ttr-37, F39H2.3, F35E12.2, C28D4.8, C06C6.7, C04E7.1, natb-1, W10G11.3, grl-28, unc-112, Y67D8C.1, fbxa-89,
sel-12, srb-13, C31E10.4, sri-74, fbxa-79, oac-14, nssp-40, ZK795.2, pde-1, glam-1, acp-5, F58D2.4, C37A5.3, str-32, abts-4, lips-15, F01G12.6, Y39E4B.6, M04D8.8, C17G10.7, C34C6.3, C02H6.1, T16H12.3, eat-16, Y37D8A.8,
atgp-2, best-21, sqr-1, F58D5.5, nas-20, F59C12.3, F45G2.8, cdkl-1, aexr-1, Y102A5C.40, F59B2.12, T27F6.7, hlh-27, ncx-6, srh-233, pqn-37, rgs-7, F49B2.6, frm-3, F58E2.4, Y116A8C.44, Y38C1BA.4, clec-170, dod-21, usp-33,
grsp-2, grd-10, rpl-12, F36H12.10, K06B9.2, math-41, vms-1, ZC443.3, C50B6.3, C01B4.7, mig-5, W05H9.2, pqn-91, Y39A3CL.4, C11D2.3, srt-44, Y53G8B.1, F40D4.12, T22C1.9, txt-1, F38E1.3, Y73C8C.4, bet-1, nssp-47, M106.7,
Y41E3.461, F08F3.6, clc-4, srj-16, ckb-3, miga-1, ZK994.6, K08H2.7, C02E7.7, ark-1, unc-64, arx-3, gyg-2, Y53H1B.2, trpa-1, tnsl-1, imb-1, dsl-5, F35E8.4, Y48G1BL.7, ZC262.4, elc-1, sssh-1, nhr-71, nst-1,
dmsr-9, srh-69, hpo-30, str-211, vbh-1, ifet-1, F47D2.11, Y62H9A.10, F09E10.1, B0410.1, C01G12.16, F56D5.2, F23B12.7, C09H5.7, T06F4.1, fbxb-59, R11A8.1, T21B6.3, gap-3, wshc-2, T01C4.8, sru-16, slc-25A46, F46F5.8, srd-15,
M05D6.3, F09C6.3, F42A9.8, H06I04.5, T01C1.4, sra-22, ZK822.9, F08F3.8, nstp-10, F48F7.5, F47B10.3, tads-1, F30F8.10, chl-1, srbc-40, suds-3, R13A5.7, ZC53.4, fipr-1, T25F10.4, fipr-8, tbb-6, W03F11.4, sulp-5, col-50,
Y106G6E.1, math-45, kin-9, K09F6.3, Y71F9B.1, Y7A9A.1, nlp-48, col-84, F13H8.8, srh-271, F45G2.7, srj-45, T09B4.8, C36C9.5, Y116A8A.6, Y71F9B.13, irld-11, dlc-4, F58G1.3, bec-1, mom-4, clec-160, srt-63, R09D1.14, W02A2.8,
nars-2, utx-1, H10E21.5, xpo-2, ver-3, D1086.7, srh-184, fbxa-195, sol-2, C30G12.6, smc-4, memi-2, ceh-36, F59A1.15, srsx-22, ttr-46, nspa-5, T14G10.8, tiar-2, mrpl-49, tsct-2, K08D8.1, pgk-1, gss-1, ptc-2,
ZK697.1, ZK218.3, srj-19, phy-4, F36D1.15, ncx-4, lelo-2, F10A3.17, T24A6.2, prcc-1, srw-59, F56B3.11, M28.9, F54B11.11, srz-56, srt-70, sod-1, srh-214, nhr-222, nucl-1, gip-1, morc-1, ins-27, F43G9.13, gadr-4,
F54C9.7, rpac-19, vha-20, F42G4.2, H32K16.2, clec-263, T24F1.7, C28G1.6, H19J13.2, F54B11.5, srz-23, Y6E2A.5, pugs-1, R148.7, F40G9.7, hsp-17, ugt-46, F44D12.16, cfap-20, sul-3, spig-14, Y17G9B.5, W01A11.7, F33G12.6, srxa-16,
F15H10.12, tag-335, F17E9.3, W03D8.11, nssp-20, zig-9, del-3, math-18, uvs-1, Y38H6C.23, mrp-2, col-178, sfxn-1.1, Y22D7AL.12, F56F11.1, C35A11.4, C18H9.1, sre-37, T21D12.12, fbxb-37, F40H6.2, szy-4, ZK105.11, T12A7.10, B0205.9,
C05G5.1, nrf-6, baf-1, srh-206, C50F4.16, hum-1, ints-2, nspg-5, W09C2.7, srh-39, sid-5, zfh-2, cdk-4, eif-1.A, mip-2, pgap-1, smc-3, Y105E8A.14, prp-17, clc-18, chst-1, CD4.5, K04C1.5, M03F8.5, C26B2.2,
M117.1, ZC412.5, H31G24.1, ivph-3, C45G9.10, fbxa-63, oct-1, nsph-3.1, dpy-23, apb-1, hum-8, srh-112, ZK1236.5, ZK678.3, eif-2gamma, nhr-226, T10B5.2, nduv-3, F26E4.4, K08E4.4, F13H8.1, Y38H8A.1, srbc-59, rom-2, F32D8.14,
best-4, str-39, bpl-1, nhr-4, lin-49, B0507.5, K02E10.5, C16A3.5, K06A1.2, Y48A6C.8, atg-16.2, argk-1, pqn-54, F28D9.4, sre-55, C45H4.13, F58F9.11, C06C6.6, E01G4.3, 21ur-11429, cey-2, tmem-132, gtnt-18, mrps-22, timm-23,
sra-8, nft-1, dpy-11, sek-4, ins-31, cosa-1, trul-1, K08F9.4, R07D5.2, acly-2, T23F2.4, ain-2, gpdh-2, srbc-25, F46H5.5, hex-3, Y50D4A.4, Y48C3A.20, tbc-14, mfsd-8.5, Y5F2A.4, ptr-19, nhr-82, math-49, tag-115,
hrg-11.2, Y18D10A.23, ugt-1, C05G5.5, rabx-5, Y92H12BR.4, nssp-46, K01D12.9, rgr-1, C31E10.1, mog-3, ddn-2, csa-1, pals-37, F40F8.3, K11D12.11, srd-66, scl-9, metl-17, fbxa-53, C17G10.6, R13H7.2, srz-1, clec-187, CD4.8,
F41B5.12, C03B1.10, acr-8, gly-12, xrep-4, fog-1, ilys-5, C28C12.1, plk-2, rpap-3, srz-24, Y116A8C.20, aka-1, T13F2.4, mog-1, acd-1, C09G12.5, fbxb-90, srj-8, srh-21, viro-2, E03H4.8, unc-122, VC5.2, ttll-5,
C14F11.7, nuaf-5, R04A9.6, pag-3, efa-6, Y106G6D.1, popl-1, degl-2, csp-2, lgg-2, R04D3.2, frpr-13, E01B7.2, mec-1, Y71A12B.12, 21ur-14652, srd-20, btb-21, Y6B3B.1, C50C3.5, Y4C6B.2, R02F11.3, str-46, cdk-9, T09E11.6,
M02B7.2, kcnl-2, C29H12.2, fbxc-24, ZK418.7, srh-119, ugt-63, sru-2, T13C5.3, F46B6.6, mrpl-36, srw-6, thoc-7, F30A10.13, Y19D10A.2, F42A6.5, syd-9, rheb-1, ZC239.17, chil-28, C06H5.8, F14F9.2, adt-2, F13D2.1, emc-6,
F55C9.15, F54D5.15, T28H10.1, pek-1, K03D3.2, nssp-81, pqn-35, dpf-2, col-52, K10C9.1, ZK637.14, K03D3.5, F36A2.11, E02H4.7, F59E11.6, F52H2.15, Y53C12A.3, twk-5, sri-17, ZK512.7, hpa-2, srx-108, syp-3, trx-5, grd-5,
srj-23, F46F5.5, srg-46, nlp-62, sri-18, C29E4.13, szy-2, xtr-1, let-721, rpc-25, clec-260, Y45F10B.9, try-12, F23F12.13, skr-1, bbs-5, cdc-37, fbxa-156, coq-1, T04A11.5, T25F10.3, F28B4.1, max-2, his-69, JC8.4,
mrpl-16, srd-39, F49D11.11, math-7, dbd-2, eakr-2, lin-14, F32D8.11, F49A5.10, nhr-103, F58D12.3, F46B6.4, C09E7.10, T24B8.7, sknr-1, arrd-22, F31F6.2, tsg-101, madd-3, F28C1.1, ztf-18, ZK1290.10, Y82E9BR.14, tag-124, C27B7.9,
C16D9.5, adal-1, zig-3, abu-15, ttr-6, gcl-1, pdp-1, ccb-2, ZC334.13, Y51A2B.6, Y7A5A.8, C06C3.10, ZC376.8, tag-322, C27A7.8, C28A5.2, Y87G2A.13, T20B6.2, msp-36, srz-63, F41C3.8, F01D5.2, F46B6.5, lin-15A, C03D6.1,
ced-1, F54C8.7, ssu-2, T11F9.13, str-173, epg-8, F46C5.7, fbxa-115, gasr-8, C34C6.9, F14D2.8, cex-2, Y41E3.22, rme-2, col-97, nlp-55, clec-140, fbxa-155, Y116A8C.49, sel-2, wdr-62, irld-60, ubc-22, C55A6.1, cash-1,
Y59E9AL.5, C36C9.6, idpp-7, dhs-19, F10D7.3, C08F11.3, F55C12.4, C52D10.3, cyl-1, cogc-5, pqn-2, glna-1, epg-6, F44G4.6, crb-3, F49C12.15, T28C6.3, C30F12.3, gdh-1, faah-4, ZK1240.3, Y38E10A.2, F59G1.4, F25B4.8, srh-222,
B0228.1, ZC178.2, rgl-1, C08E8.1, gtnt-29, ZC477.3, mars-1, fntb-1, srt-59, mppe-1, M163.11, T19C4.24, C32D5.11, Y46G5A.22, acs-18, srz-10, C43F9.11, thn-2, abt-2, aqp-7, T20D4.13, C18A3.3, Y38H6A.3, Y52B11A.12, tmem-145,
clec-39, srh-31, ehn-3, dsc-4, abu-9, dgk-5, ahr-1, nra-2, K10H10.12, C30G12.3, C25E10.5, gpr-2, C06B8.7, ZK512.1, rpl-36, K03H9.1, T27F6.8, nssp-68, srt-40, Y43D4A.4, F25A2.1, nmy-3, C56E6.2, F11C1.4, R07E5.7,
W03B1.1, srab-18, abu-2, T03G11.9, srw-13, T10C6.10, yap-1, clec-131, R05H10.1, K02H11.9, flp-28, Y116A8C.23, fbxc-38, C14A11.9, ins-39, Y46E12BL.2, srd-50, Y43F8B.22, E04F6.15, lin-44, F13B12.4, map-1, hex-1, H05C05.3, str-4,
suro-1, nth-1, lido-7, C06A5.2, atg-16.1, F53H2.3, F20G2.2, rcat-1, K01A12.4, F38E1.10, unc-16, H06A10.1, mig-17, nas-32, syx-17, arrd-9, his-43, Y106G6H.1, F54E4.2, F36A2.10, srh-261, C25F6.6, ugt-28, ZK632.10, heri-1,
sre-20, sel-13, F12E12.2, R11D1.1, lgc-31, comp-1, rpb-12, Y43F8C.11, ndab-2, F38B6.6, srt-9, F27C1.13, srx-113, clec-240, sri-16, mrps-24, F09A5.2, vab-10, acdh-9, apy-1, rpa-1, Y73B3A.4, pole-2, fipr-17, scl-7,
F28F5.4, M03B6.5, C16A3.2, W10G11.4, W09H1.4, W04E12.2, skr-6, W02D3.4, agt-1, nhr-27, 21ur-14437, Y105C5B.11, Y113G7B.28, F22H10.4, T03D8.6, F08F8.9, T06E4.7, K12H6.2, C47E12.10, C09G1.2, trcs-2, T28A11.20, pqn-90, stim-1, srd-49,
glam-2, H20J04.1, asg-1, srh-201, nhx-1, C13F10.7, msp-63, haf-3, dmsr-13, snt-3, dlg-1, srr-1, str-115, ddo-1, F31F7.2, ncx-2, Y37F4.4, cyc-1, ulp-3, srx-8, ucr-11, icln-1, oma-1, dhs-4, lin-24,
nlg-1, ttr-51, C50F4.8, fbxb-17, bath-5, K10C2.7, ubc-7, C47F8.6, pid-1, F35C5.4, F41E6.1, pfk-1.1, srv-34, mab-23, Y46D2A.2, clec-216, T24A6.1, eak-7, K04F10.3, Y71F9AL.1, crn-7, klp-10, ZK402.5, comt-3, usp-3,
D1022.3, gly-4, R08A2.9, nhl-2, bca-1, dhs-29, ssp-19, nhr-79, algn-8, R04B5.5, xtr-2, sptf-2, F35D11.4, gei-18, wdfy-2, F36G9.3, F17E9.16, K09C4.4, ZK596.2, mut-14, B0336.7, gpa-2, flcn-1, col-131, cyy-1,
T24H7.8, ZC190.10, nbs-1, ser-2, exos-4.1, irld-42, F16G10.15, ift-43, gst-42, arrd-18, DH11.5, sru-9, Y105E8B.7, F36A4.1, ctf-18, myrf-2, dre-1, T22D1.8, str-25, K08H2.2, C17F4.8, glb-34, ZC455.1, F36H5.12, C18A11.4,
C18D11.1, C07C7.1, lpd-5, hot-6, ech-2, sre-23, C54C8.12, uggt-2, crn-5, smg-6, F10D11.5, F46B6.9, K11H3.5, T12A2.3, T05C12.8, sri-34, cya-1, lin-36, C41H7.2, sra-34, T10E9.5, T28C12.6, nssp-17, che-2, R102.8,
pfs-2, C18E9.7, rpoa-12, C31H5.4, acl-7, F28F8.9, B0361.3, sru-38, ykt-6, str-264, Y40C7B.1, srw-14, K01D12.15, ptr-3, smg-7, dut-1, ccm-3, F21D5.3, tin-9.1, D1022.9, fbxa-202, C46F11.6, str-85, F56F11.4, B0554.4,
Y37H9A.1, pgap-3, C37H5.14, C50D2.7, Y48A6B.8, pan-1, srw-138, rde-12, F14F3.5, thoc-3, Y57A10B.2, wip-1, ccd-5, Y43C5B.3, nekl-2, F48C1.9, old-2, drr-1, apr-1, C52G5.3, W04G3.10, Y32G9A.3, Y81B9A.4, T26A5.2, F35H8.4,
F07G11.7, C12D8.9, F57E7.4, soc-1, str-135, cpr-8, mff-2, K09E3.4, rlbp-1, R09A8.5, drr-2, clec-79, str-156, subs-4, T04D1.2, sid-2, F01G10.4, F52C12.6, T23E1.1, srg-39, gst-22, C56E6.9, ahsa-1, Y18D10A.11, C31B8.12,
top-3B, F40G12.4, lin-29, nhr-78, abf-4, C18A11.1, F15E6.5, wshc-5, C10A4.2, prx-12, K08C9.10, B0454.6, lips-12, Y43D4A.3, aex-1, ZC15.5, ethe-1, lex-1, F40C5.1, cox-18, Y73B6BL.14, irld-49, C06H5.12, str-144, W03D8.1,
B0238.13, Y40H7A.9, sqt-3, ZK930.5, tat-1, srw-123, F48G7.10, ZK836.3, gcp-2.1, mnat-1, nhr-161, Y53G8AR.8, ubc-21, F58B3.6, twk-39, F16D3.6, K02E11.4, toe-1, sre-5, srh-213, H38K22.6, osm-8, dpy-9, T05F1.13, F32H5.1,
pck-1, F48B9.8, npr-17, ZK686.2, K09F5.4, T22H2.4, aspm-1, F54B11.7, pqbp-1.1, ttx-3, srd-73, fbxa-66, Y22D7AL.13, dad-1, gst-17, rae-1, K01D12.5, fbxa-149, nas-6, wdr-37, srh-38, clec-210, mpc-1, hsp-4, H20E11.2,
perm-1, srd-9, acr-25, Y106G6D.6, srr-10, ari-1.3, mam-6, arp-11, H14A12.5, cul-4, eif-3.K, xol-1, nmr-1, Y54G11A.14, srsx-38, par-6, F54D5.9, nspd-7, myo-6, H14E04.2, neg-1, gtnt-48, oac-59, C52B11.5, siah-1,
nlp-43, ncap-1, scl-3, cid-1, air-1, T12E12.6, C15H9.5, prp-40, F32A11.1, F35C12.3, srsx-18, tsp-20, M01B2.13, F14F7.7, R04B5.1, T22D1.2, arrd-6, wht-4, str-106, kel-3, F56C11.3, Y41G9A.6, C29G2.6, ZC487.3, cua-1,
sri-40, C08F1.6, sqt-1, rde-10, F54E4.3, ZC196.5, trpp-9, prp-39, nspe-8, rnf-145, mdt-28, nhr-174, gcn-2, tsp-13, T10E9.6, srw-96, clec-157, sre-50, F49F1.8, osta-2, arrd-25, F59C12.4, F37D6.4, npp-2, F55A11.8,
usp-4, fubl-4, C55A1.1, F55A4.7, F19C6.3, T28F3.9, aha-1, lgc-44, str-172, gadr-2, ZK484.6, lin-28, gid-1, fkh-5, srj-49, C46H3.1, mel-26, rsa-1, unc-94, F21H7.3, rfip-2, T20D4.8, dnc-5, pycr-1, F41E6.12,
pipp-4P, srbc-45, C05E11.2, fil-2, K05B2.4, C17G10.1, srab-16, rbm-28, Y42H9AR.4, prdx-2, Y57G11C.30, drp-1, T22B3.3, ttr-21, sru-3, calu-1, C25F9.11, M01F1.9, mlst-8, srw-75, F40A3.6, ZK666.1, Y38C9B.3, cpn-2, T25B6.1,
Y54E2A.10, srh-125, cutl-19, fli-1, F22E5.6, srg-28, hrde-1, C04C3.6, apc-2, fbxa-170, unc-59, sri-11, mfsd-8.1, str-140, ugt-53, gnrr-6, cblc-1, ctnb-1, fip-6, F21H7.12, mrpl-39, H12D21.11, herc-1, Y69H2.1, Y37H2A.12,
Y59E9AR.10, M05B5.7, srx-38, apb-3, T04A8.13, Y53C12B.7, srh-208, idpp-15, EGAP9.4, spig-1, fip-3, smf-2, F16B12.5, Y37A1A.2, pcyt-2.1, his-37, Y56A3A.2, lido-15, kin-6, hel-1, C32E8.4, F36F12.4, ZK973.8, Y106G6D.3, apx-1,
Y67H2A.2, otub-3, immt-1, col-19, sek-5, Y47G6A.25, nol-14, F53G12.9, clhm-1, T06C12.9, ndx-9, col-157, F52C6.14, srsx-14, kcmf-1, fut-1, fbxa-29, E04F6.8, ZK742.3, sinh-1, acox-1.1, best-3, col-165, K07C5.3, C04E6.4,
apl-1, F38B6.7, pqn-79, Y62H9A.8, rskn-1, arcp-1, K06A9.2, clec-134, dylt-2, ttr-14, mvk-1, clec-26, sfxn-1.2, srx-133, spl-2, C01G10.10, nduf-7, nish-1, cpt-6, F22B3.10, sru-37, ceh-10, M02H5.8, tank-1, glr-3,
W03D8.9, F54D5.7, bath-31, srh-193, hpo-35, rnh-1.1, srbc-8, prx-2, W03D8.5, srh-244, Y34F4.3, B0353.1, fbxc-29, C01G5.4, F56G4.7, F48F5.6, F45E10.2, mfsd-11, F44F1.6, C35D10.6, C30A5.16, C54G4.5, F53F8.5, ZC155.2, try-15,
C29G2.1, ugt-7, rotr-1, T11G6.2, W03D2.6, H20J04.9, nhr-285, hda-1, ttr-55, ZK54.3, epic-2, sst-20, Y70C5A.4, fat-2, T14G8.4, cyp-32A1, syp-2, str-190, Y41D4A.6, msp-50, F17B5.4, mbr-1, R166.3, puf-12, pdf-1,
F10D2.8, Y45G12C.6, mrps-7, vit-2, ZK185.3, nlp-29, T07D3.2, Y71H2B.8, H02F09.3, pals-20, R05A10.1, lsy-22, grl-2, tpxl-1, F37C12.14, klu-1, F44D12.2, F08G12.1, gcsh-1, eif-2D, sfxn-5, str-240, gtnt-1, srh-137, otpl-6,
Y26D4A.13, aman-3, srj-11, scrm-2, srx-112, dhp-2, clec-29, zipt-2.3, srh-128, T09A5.15, nhr-232, R09F10.3, Y71F9AL.6, 2L52.1, mrpl-38, gsk-3, C48E7.6, ncbp-2, nspd-5, K08D8.10, H12I19.8, sdc-1, rrc-1, C44B9.3, pqn-74,
tsp-19, nhr-140, T08B1.4, srsx-30, F10E9.4, F27E5.5, dyrb-1, fbxa-141, C09D4.1, C56G7.2, syx-16, C10G8.4, C53B7.3, ztf-6, fpn-1.3, dzpr-1, F14H3.15, srh-237, ccep-135, B0554.1, Y54G2A.26, F36D1.14, irld-27, enu-3.6, F31E9.3,
mel-46, egl-46, lnp-1, Y82E9BR.20, arrd-4, set-9, Y87G2A.20, F59C6.12, T05H4.3, F44E5.1, rpm-1, Y49A10A.2, Y47H9C.9, rhgf-3, D1081.4, acdh-7, R01H2.2, nssp-52, dlgr-1, nhr-250, fbxa-9, C09E7.4, srbc-63, C05C8.5, mcm-2,
C37C3.9, ugt-13, C34F11.1, parp-1, sdha-1, fkb-1, rtel-1, spe-44, 21ur-10032, nfyb-1, ttr-36, Y75B12B.10, slc-36.3, Y6E2A.10, C14A6.6, F40G9.15, osp-1, T23G5.2, col-37, F59A1.11, nxnr-1, rev-3, alh-4, btb-4, F07B7.14,
cyts-1, W03D8.7, C45B2.8, mrps-23, cec-10, Y50D7A.1, Y38F1A.2, C06E4.1, str-220, uncp-18, K09H11.6, F56H6.7, T20G5.9, F23C8.8, nhr-21, srbc-55, amt-2, rhy-1, Y70C5A.2, Y37E11AL.1, str-243, F53F1.3, fbxa-157, R07B7.9, C46E10.2,
math-37, scrm-1, Y51A2B.4, spig-6, F26A1.7, glt-7, F22E5.9, eri-7, nspg-8, F31F7.3, gst-5, col-92, F36H9.2, nas-14, ugt-19, T10B5.8, ent-4, ces-2, K05F6.4, C43H6.4, gst-13, F35D2.2, chs-2, Y17G7B.19, F02E11.3,
ZK622.1, rps-9, ZK546.2, ttll-15, srh-300, rfc-2, T21D9.2, nmat-2, C14C6.13, W02H3.1, nstp-6, Y113G7B.15, F42A9.6, C27C12.4, sre-40, mstr-2, gpa-12, C31E10.6, clk-2, hrg-13, ZC404.7, avr-15, W04C9.6, D2030.11, acdh-11,
srb-9, C35D10.12, pamn-1, nssp-57, pole-4, M57.1, msp-64, C12D5.10, sto-6, ifas-1, hlh-11, H24K24.2, syx-3, nhr-278, tbc-17, C55A6.7, srh-133, srh-109, C04G2.10, C07A9.9, brap-2, irld-16, B0207.5, nspb-7, T04A11.1,
T05A8.1, jamp-1, F55G7.1, srj-5, C09G12.17, mdt-29, pzls-1, F43C11.4, B0001.8, acp-3, arx-4, F26F4.8, slcr-46.1, lurp-4, wht-6, Y106G6H.8, F08G5.3, F09E5.3, cdk-1, ZC132.2, jac-1, ekl-4, nssp-6, acbp-7, frm-2,
Y45F10C.1, parn-2, C17H1.2, acl-2, C50F7.9, C45E5.3, cwp-4, str-238, F46B3.7, C34F6.10, pals-16, mocs-1, Y47D7A.6, F10D7.5, T28C12.1, ZC239.15, mdf-2, srsx-10, best-5, dro-1, oac-53, ran-2, F54E7.9, snb-2, clec-182,
srg-32, cror-2, B0432.10, nssp-43, fbxc-40, Y46G5A.28, pifk-1A, serp-1.2, srbc-18, sftd-3, daf-2, efsc-1, C04H5.1, thn-1, gly-20, cmt-1, B0563.6, H25K10.2, rga-5, txt-5, Y57A10A.13, C35E7.2, C31H1.7, D2096.5, tmem-135,
tag-290, C16C10.8, F55D1.1, ant-1.4, dhs-8, bath-46, F27E5.3, ZK662.2, fdr-1, lgc-46, fbxb-28, T24C12.3, Y106G6A.4, plr-1, acr-21, Y22D7AL.10, Y51H4A.936, cyp-14A1, C49H3.4, R05A10.4, F29G6.1, nas-12, tns-1, let-383, sti-1,
acl-5, gcy-17, hse-5, F47C12.6, K08D10.14, nssp-1, srw-132, egl-43, sftb-2, pisy-1, C14E2.6, F38H12.5, nhr-98, B0001.7, ZK662.5, T10E9.1, acs-12, famh-136, C45B2.3, egl-23, flp-5, srsx-36, Y37D8A.26, gtnt-26, acp-2,
wrt-4, srab-12, hbs-1, C10H11.7, ttr-29, snr-4, F02C9.2, srt-6, T03F6.4, Y73E7A.5, ZK418.11, C34C6.2, C18A3.11, fhod-1, ZK593.3, B0334.20, T25D1.2, nol-58, srz-60, his-74, F54C8.6, F12A10.8, npr-45, R07B1.6, ugt-62,
rdl-1, let-60, fipr-15, col-7, C41D11.4, cope-1, cnc-9, hlh-1, srbc-39, prp-9, Y41E3.18, sru-15, oac-43, ubql-1, nssp-70, top-2, W09C3.1, tsp-1, mis-12, Y48G10A.1, lin-52, syp-1, Y66A7A.4, atg-5, ncbp-1,
ZK757.2, C30H6.9, mstr-1, Y51H4A.21, C39D10.9, C48B4.11, T22F3.7, ZK616.5, K02F2.5, T22D1.6, hasp-1, F35B12.10, kin-35, W10C8.5, nhr-197, gadr-5, dnj-8, spp-10, Y39A1A.22, lido-16, rde-3, abf-3, csn-1, txt-14, F46A8.8,
srx-36, egg-5, str-223, K07H8.11, srt-56, mab-3, nlp-67, srj-13, set-28, ZK418.5, C44B7.5, srg-38, ubxn-1, srh-129, T16G12.8, C49C3.8, inx-22, R02D5.6, cya-2, srt-7, srw-108, atg-13, D1086.3, figl-1, cyp-13A11,
gtnt-44, C46H11.7, Y39G8B.7, Y60A3A.19, F42G2.7, elt-6, let-716, C33H5.1, Y39A3A.3, C25A8.1, clc-12, R10E4.1, clec-222, dkf-2, mca-2, nmad-1, ZK1290.13, nspe-1, cest-1.2, Y53G8B.3, F13A2.3, fbxa-88, lgc-7, K10H10.5, C03C11.1,
F01G4.4, F45E4.5, Y39H10B.2, dhs-11, sec-22, ifa-4, Y32G9A.5, C34B4.2, lbp-6, 21ur-11728, R186.3, Y61A9LA.1, ceh-5, B0252.3, fkh-3, smg-8, C35B1.2, fkb-7, F41B5.1, W06H8.6, npr-20, mrpl-51, fbxa-23, T26G10.1, cnp-2,
famh-161, lsy-13, zip-12, srbc-12, C46H11.1, C06H2.7, plc-2, C38C3.3, lido-8, F40F4.7, bath-42, car-1, M01F1.4, nhr-132, mrp-6, clec-107, B0261.8, ndrr-1, tat-2, D1086.5, Y48G9A.6, nubp-1, mks-5, F08B6.1, srx-129,
ttc-4, T03F7.7, gon-1, ZK899.3, F53H8.3, slc-25A32, lrp-2, F46F5.12, T07A9.15, cup-15, xpb-1, oac-48, F41C6.6, W02H5.12, cyp-34A10, ima-3, unc-13, adsl-1, swd-2.2, K11H3.4, ver-2, csb-1, rips-1, srg-54, B0205.5,
isp-1, pals-10, let-611, F57G4.11, djr-1.1, asns-1, btb-8, nhr-74, rft-2, srx-136, nhr-269, bath-19, F29B9.12, aagr-4, scl-10, T22C1.8, Y73B6BL.23, mrps-6, chil-11, srbc-32, Y39G8B.10, srw-7, srlf-33, lelo-4, sri-38,
strl-1, ZK930.7, F36D3.16, F41F3.3, F32H2.12, Y53F4B.23, dhs-18, B0284.3, F09B12.7, gldi-2, nlp-12, memo-1, F11C1.10, Y50E8A.12, C24G6.8, mrps-31, C03B1.5, cht-1, mksr-2, ant-1.1, kcnl-4, ced-5, srh-33, srx-48, C16C8.9,
lelo-1, ran-3, Y53C12A.10, snx-14, dct-7, mec-19, T13G4.5, F20D6.11, F13H10.9, C23G10.10, C44C1.6, srw-32, B0563.10, srx-5, T07E3.3, F58E6.8, C04E12.2, ssq-3, srw-84, C45H4.14, col-93, lipl-4, R01B10.3, C34F11.5, E02C12.8,
srh-127, frpr-14, srx-95, cpna-3, zipt-15, upp-1, F23A7.3, smvt-1, sru-17, ttr-44, srv-22, ensa-1, str-68, C04E7.5, cutl-1, gtnt-14, M04C3.1, ttr-10, drag-1, pros-1, srx-47, K02A2.1, gtnt-50, hus-1, syg-2,
srg-67, F56D5.6, spig-5, W10G11.17, ccdc-55, nssp-88, F43C11.5, mbk-1, C27A2.12, C27F2.9, abl-1, odr-3, dct-10, C18D4.4, nhr-58, T02G5.15, acbp-3, C16C8.5, Y50D4A.5, kup-1, fbxb-1, srz-94, prmt-6, C26F1.1, Y57G11C.18,
alkb-7, tag-314, Y48G8AR.2, snpc-3.1, chd-3, Y106G6E.4, cdr-6, srh-275, srx-96, F21E9.2, ZC116.1, adm-2, fer-1, clec-19, F40F9.10, T07A5.7, Y54G2A.50, Y67A10A.11, F46A8.7, lgc-12, F52F12.8, T10G3.1, C44H9.6, C18E3.3, hil-4,
oac-1, K10H10.10, nfki-1, M176.5, fkh-7, F21H7.2, W02D7.12, dhhc-13, dkc-1, emb-1, ZK418.13, srd-72, msh-5, abt-5, coq-5, srh-272, arrd-16, lev-8, gsp-2, hyls-1, ZC477.2, F28A10.2, fbxa-154, C25G4.7, mrpl-40,
nhr-72, clec-32, srh-2, B0563.7, B0304.2, Y39G8B.5, C06B8.3, ugt-51, srg-29, Y105E8A.1, F13E9.13, gmap-2, mls-2, K03A11.6, B0393.9, T24A6.7, slcf-2, Y51A2D.1, Y102A11A.2, Y62E10A.6, rpn-8, C54E4.1, cyk-1, fbxb-84, rpl-35,
pals-40, tre-1, str-38, rilp-1, mask-1, F10G8.1, C50F2.2, tmem-189, F16B4.3, T05A10.6, srsx-39, F07B7.1, ncr-2, nep-13, T09B4.7, rbx-2, Y81G3A.4, B0261.5, cwp-2, ttr-27, clsp-1, pnpt-1, C12D12.3, kgb-1, K03B8.8,
F16H6.7, srj-39, F09B12.3, R13H4.7, pde-3, F13A7.7, T05C1.3, sptl-1, srr-8, clec-98, atf-8, T10B5.10, taap-1, col-49, H43E16.1, C09B9.2, srr-4, zig-7, srw-24, cbp-1, bub-3, srh-60, F07F6.7, K10C2.6, lnkn-1,
C01H6.8, R160.4, rnp-4, mag-1, K06H6.5, B0244.11, F53F8.3, M01E11.1, C04C3.9, Y38C1AA.7, K10D11.5, T23F4.2, phlp-2, F58D12.1, T19C3.2, twk-20, sri-48, sft-4, C25F9.15, pola-1, C14E2.5, R10E11.9, gcy-33, T07F8.4, F15H10.5,
F53B2.1, C54E10.7, daf-3, nsph-1.1, K08E4.2, W09G3.6

Transcription factor: cfi-1 (AT-rich interactive domain-containing protein cfi-1)
